# glutathione derivative biosynthetic process

Organism: Mus musculus
Source: Gene Ontology annotations
Aspect: biological process
Evidence codes: ISO sequence orthology; ISS sequence or structural similarity

The chemical reactions and pathways resulting in the formation of glutathione derivative.

Genes annotated directly (5):
- Gstp3 (glutathione S-transferase pi 3): involved in, ISO
- Gstm1 (glutathione S-transferase, mu 1): involved in, ISS
- Gsta1 (glutathione S-transferase, alpha 1 (Ya)): involved in, ISS
- Gstp1 (glutathione S-transferase, pi 1): involved in, ISS; ISO
- Gstp2 (glutathione S-transferase, pi 2): involved in, ISO

Identifier: GO:1901687
Synonyms: glutathione derivative anabolism; glutathione derivative biosynthesis; glutathione derivative formation; glutathione derivative synthesis
Parent terms: is a sulfur compound biosynthetic process
